gga-miR-6587-3p
Gallus gallus, miRDB v6.0

Method: targets predicted by MirTarget, scored from 50 to 100; a score above 80 is most likely real

Predicted targets, score 80 to 90 (101):
AREL1, BCL11A, SEH1L, ZDHHC23, REPS2, SCAMP4, CTNND2, UBAP1, FBXO11, CUL2, GPRC5A, LYPD1, MAST3, NDST4, DCN, ALG12, PIK3R3, ATE1, RELCH, JMY, RNF157, LOC422928, LARP4, PER2, FGF7,
AGBL1, MTUS1, NDUFA10, ZDHHC1, PPP1R16B, CCDC9B, PPCDC, FBXL7, SYNM, PDCD1LG2, CNTN3, KIAA0232, DCTN5, POU2AF1, CIBAR1, VCAN, SYP, KLF12, FAM155A, CYP2R1, ZNF346, HEG1, CIB3, ANXA13, KLHL11,
MSLNL, PLA2G12B, RADX, POLR2E, SSU72, CLCA2, AFAP1, SAR1B, LCT, IL20RB, TK2, GLCE, CHKA, VILL, ADPGK, AMOTL2, VIM, SLC8A3, KCNK9, APOH, TEDC1, TFIP11, LZTS3, RETSAT, TMEM184C,
YBX1, SYS1, AKNA, WDSUB1, USH1G, ZXDC, FAM83D, SYBU, FBXL20, RECQL5, SLC6A4, GMDS, MTMR7, RNF151, CPEB4, AGRN, SLC6A6, FANCE, XKR6, TENT5A, LHX6, IGDCC4, CHCHD5, TANK, TMEM186,
EPHX1

Predicted targets, score 90 to 100 (42):
- CDKL5 (cyclin dependent kinase like 5)
- SLITRK1 (SLIT and NTRK like family member 1)
- ANKRD29 (ankyrin repeat domain 29)
- MKRN2 (makorin ring finger protein 2)
- PSD3 (pleckstrin and Sec7 domain containing 3)
- CD99L2 (CD99 molecule like 2)
- GLS2 (glutaminase 2)
- GRAMD1B (GRAM domain containing 1B)
- NXPH1 (neurexophilin 1)
- ABCC6 (ATP binding cassette subfamily C member 6)
- IMPG1 (interphotoreceptor matrix proteoglycan 1)
- LOC770271 (uncharacterized LOC770271)
- POU2F1 (POU class 2 homeobox 1)
- TMEM192 (transmembrane protein 192)
- CACNB4 (calcium voltage-gated channel auxiliary subunit beta 4)
- CDR2L (cerebellar degeneration related protein 2 like)
- FUBP1 (far upstream element binding protein 1)
- LPO (lactoperoxidase)
- PRKCA (protein kinase C alpha)
- LYPD6 (LY6/PLAUR domain containing 6)
- ERMN (ermin)
- CLC2DL3 (C-type lectin domain family 2 member D-like 3)
- RFLNA (refilin A)
- CRKL (CRK like proto-oncogene, adaptor protein)
- CD69L (CD69 molecule like)
- CHMP4C (charged multivesicular body protein 4C)
- WDR53 (WD repeat domain 53)
- KBTBD2 (kelch repeat and BTB domain containing 2)
- SIX5 (SIX homeobox 5)
- FGF6 (fibroblast growth factor 6)
- PSMA5 (proteasome subunit alpha 5)
- DTL (denticleless E3 ubiquitin protein ligase homolog)
- IL17RD (interleukin 17 receptor D)
- WNK1 (WNK lysine deficient protein kinase 1)
- TAOK1 (TAO kinase 1)
- ANKRD27 (ankyrin repeat domain 27)
- FRMPD2 (FERM and PDZ domain containing 2)
- CRB2 (crumbs 2, cell polarity complex component)
- FAM3B (family with sequence similarity 3 member B)
- CDK6 (cyclin dependent kinase 6)
- RAB11FIP2 (RAB11 family interacting protein 2)
- MYEF2 (myelin expression factor 2)

Transcript models since retired from RefSeq, score 80 or more (67):
XM_003642059, XM_004935651, XM_004937722, XM_004937723, XM_004937725, XM_004937731, XM_004941395, XM_004943157, XM_004943933, XM_004944097, XM_015276382, XM_015276384, XM_015276802, XM_015276804, XM_015276805, XM_015276807, XM_015276808, XM_015277284, XM_015277444, XM_015277735, XM_015278687, XM_015278728, XM_015278775, XM_015278844, XM_015278895,
XM_015279837, XM_015280092, XM_015280979, XM_015282051, XM_015283021, XM_015284736, XM_015284737, XM_015285315, XM_015286157, XM_015287357, XM_015287366, XM_015287683, XM_015288794, XM_015288799, XM_015288805, XM_015288813, XM_015289831, XM_015289870, XM_015289871, XM_015290325, XM_015290840, XM_015291986, XM_015292209, XM_015292210, XM_015292212,
XM_015292214, XM_015292433, XM_015292438, XM_015293097, XM_015293226, XM_015293227, XM_015293332, XM_015298031, XM_015300001, XM_015300150, XM_015300196, XM_015300197, XM_418499, XM_420120, XM_422312, XM_426077, XM_426509
